dol-P-Man:Man(3)GlcN-acyl-PI alpha-1,2-mannosyltransferase activity
Mus musculus, Gene Ontology annotations

Catalysis of the transfer of an alpha-D-mannosyl residue from dolichol-P-mannose to Man(3)-GlcN-acyl-PI, forming an alpha-(1->2)-D-mannosyl-D-mannose linkage. This transfers a fourth mannose to the GPI precursor, which is only present in some organisms/cell types.

Identifier: GO:0120565
Synonyms: glycosylphosphatidylinositol-mannosyltransferase IV activity; GPI-MT-IV activity
Parent terms: is a alpha-1,2-mannosyltransferase activity; is a GPI mannosyltransferase activity
Aspect: molecular function
Evidence codes: ISO sequence orthology

Genes annotated directly (1):
- Pigz (phosphatidylinositol glycan anchor biosynthesis, class Z): enables, ISO
